Organism: Homo sapiens
Source: Harmonizome dataset NURSA Protein Complexes
Set type: protein complex
Association: protein-protein complex associations by identification of protein in complex recovered using IP-MS
Measurement: protein complex by immuno-precipitation followed by mass spectrometry

Genes (65):
ACTBL2, ACTG1, ASAP2, C4B, CCT4, CLPP, CLPX, CYP2E1, DCD, DDX17, DDX5, DSP, ECRG4, EEF1A1, EEF1A2, FLNA, GCN1, GORAB, GTF2I, HDAC1, HDAC2, HMGXB4, HSP90AA1, HSP90AB1, HSPA1A,
HSPA1B, HSPA2, HSPA5, HSPA6, HSPA8, HSPD1, ISYNA1, JAK3, KDM1A, KNL1, LMNA, MATR3, MDC1, MYH9, NFKB2, NPM1, NUCLEOLIN, PACS1, PCBP1, PCBP2, POLR2A, RBBP7, RCOR1, RPL7, RUVBL2,
SF3B1, SMARCE1, TOP2A, TRIM28, TRIM39, TRIP13, TUBA1C, TUBA3E, TUBB, TUBB2A, TUBB4B, TUBB6, VIM, XRCC5, ZSCAN20

Gene set: BL3238 (DDX28)
